microRNA set: C6orf62
Species: Homo sapiens
Database: miEAA, miRTarBase mature

microRNAs (10):
hsa-miR-92b-3p, hsa-miR-92a-3p, hsa-miR-192-5p, hsa-miR-3658, hsa-miR-32-5p, hsa-miR-590-3p, hsa-miR-93-5p, hsa-miR-744-5p, hsa-let-7b-5p, hsa-miR-1180-3p
